response to superoxide
Arabidopsis thaliana, Gene Ontology annotations

Any process that results in a change in state or activity of a cell or an organism (in terms of movement, secretion, enzyme production, gene expression, etc.) as a result of a superoxide stimulus. Superoxide is the anion, oxygen-, formed by addition of one electron to dioxygen (O2) or any compound containing the superoxide anion.

Identifier: GO:0000303
Parent terms: is a response to oxygen radical
Child terms with annotated genes: cellular response to superoxide (15)
Aspect: biological process
Evidence codes: IMP mutant phenotype

Genes annotated directly (2):
- LSD1 (LSD1 zinc finger family protein): acts upstream of or within, IMP PMID:8791589
- RCD1 (WWE protein-protein interaction domain protein family): acts upstream of or within, IMP PMID:11041881

Further genes annotated to more specific terms (15):
- AT2G46320 (Mitochondrial substrate carrier family protein)
- AT3G56350 (Iron/manganese superoxide dismutase family protein)
- CCS (copper chaperone for SOD1)
- CSD1 (copper/zinc superoxide dismutase 1)
- CSD2 (copper/zinc superoxide dismutase 2)
- CSD3 (copper/zinc superoxide dismutase 3)
- FSD1 (Fe superoxide dismutase 1)
- FSD2 (Fe superoxide dismutase 2)
- FSD3 (Fe superoxide dismutase 3)
- MSD1 (manganese superoxide dismutase 1)
- MTM1
- NTRA (NADPH-dependent thioredoxin reductase A)
- NTRB (NADPH-dependent thioredoxin reductase B)
- NTRC (NADPH-dependent thioredoxin reductase C)
- PAP1
